midbrain neural tube
Danio rerio, FishEnrichr library Anatomy GeneRIF

Set type: genes linked to the term through PubMed papers that mention both

Genes (13):
- brd2a (bromodomain containing 2a)
- draxina (dorsal inhibitory axon guidance protein a)
- her4.2 (hairy-related 4, tandem duplicate 2)
- lgr4 (leucine rich repeat containing G protein-coupled receptor 4)
- lgr6 (leucine rich repeat containing G protein-coupled receptor 6)
- lhx2b (LIM homeobox 2b)
- lhx9 (LIM homeobox 9)
- mab21l1 (mab-21-like 1)
- mab21l2 (mab-21-like 2)
- pax6a (paired box 6a)
- plxnb2a.1 (plexin b2a, tandem duplicate 1)
- plxnb2b (plexin b2b)
- shha (sonic hedgehog signaling molecule a)
